# Paroxysmal familial ventricular fibrillation

Organism: Homo sapiens
Source: Enrichr library DisGeNET
Set type: genes associated with a disease
Resource: https://www.disgenet.org

Genes (15):
SCN3B PKP2 DPP6 CALM2 HCN4 RANGRF SCN5A KCNJ8 CALM3 RYR2 KCNMB1 KCND3 PHF12 KCNE5 CALM1
